# ABalpa(WBbt:0006083)

Organism: Caenorhabditis elegans
Source: WormEnrichr library Anatomic Associations WormBase 2018
Set type: genes associated with an anatomical structure

Genes (17):
- unc-40 (Netrin receptor unc-40)
- mrg-1 (Mortality factor related protein 1)
- elt-6 (Transcription factor elt-6)
- sun-1 (Sun domain-containing protein 1)
- pes-1 (Forkhead box protein pes-1)
- inx-3 (Innexin-3)
- plp-1 (Transcriptional activator plp-1)
- nhr-2 (Nuclear hormone receptor family member nhr-2)
- mes-3 (Polycomb protein mes-3)
- cnd-1 (Neurogenic differentiation factor 1)
- sdz-4 (F-box domain-containing protein)
- egl-18 (Putative transcription factor egl-18)
- scc-1 (Sister chromatid cohesion protein 1)
- ceh-43 (Homeobox domain-containing protein;Homeobox protein ceh-43)
- ref-1 (Regulator of fusion ref-1)
- sdz-33 (F-box associated domain-containing protein sdz-33)
- sdz-36 (SKN-1 Dependent Zygotic transcript)
